CBC611 (RNF20)
Homo sapiens, Harmonizome dataset NURSA Protein Complexes

Set type: protein complex
Association: protein-protein complex associations by identification of protein in complex recovered using IP-MS
Measurement: protein complex by immuno-precipitation followed by mass spectrometry

Genes (270):
CTTNBP2NL, HNRNPM, DEFA3, GCN1, HNRNPA3, MOB4, ACTG1, DSP, NOP56, MYO1E, IQGAP1, RFC2, TADA2B, APOA1, NUMA1, FLYWCH2, MATR3, RUVBL1, SCAF8, HSP90AB1, PCBP2, SMARCA4, LMNA, TOP1, MTREX,
ESYT2, DDX39A, CKAP5, MAP2K7, EFTUD2, SMC2, PPP4C, HSPA6, RFC4, UTP20, POLR1B, PCBP1, ARHGEF2, RPLP0, RIF1, HOMER3, PDCD10, MYO5A, RIMKLB, CBX8, ANLN, BLM, HNRNPU, SLMAP, U2SURP,
PTCD1, USO1, HSPD1, GSN, POLR1G, PPP4R1, PUM1, EIF4A3, ARFGAP2, RUVBL2, A2M, DNAJA1, TUBB2B, HDAC1, GTF2IRD1, STRN3, SPTBN1, KIF23, HSP90B1, COIL, STRIP1, HP, PARP1, HSPA8, PCLO,
GOLGA2, HSPA5, RAVER1, KHDRBS1, HSPA2, SFN, FGB, HSPA1B, SEPTIN2, TUBA3E, HSPB1, COPZ1, GTF2I, SYMPK, RBMX, PTBP1, DDX5, EEF1A1, RBM25, IGF2BP1, HCFC1, DDX17, TRIP13, RACGAP1, U2AF2,
STRN, UBA52, GIGYF2, TP53, MSH6, DDIT4, CHD4, STRN4, NELFB, NUP205, TUBB3, POLR1C, RNF20, CCT2, RPLP2, GINS4, FRYL, MYL6, DIDO1, DDX46, STRIP2, KPNB1, EEF1A2, DCD, TUBB,
NARS2, KIF1C, RRM2, DDX52, TOP2A, NUP214, HNRNPK, FGA, RBM39, HSP90AA1, CNOT12, DAAM2, TMEM17, IGFBP3, CNOT3, S100A8, HNRNPUL2, EIF4A2, XPO1, H4C4, ATR, DDB1, FLG2, FIP1L1, RFC1,
HNRNPC, PYCR1, DNAH8, WIZ, GINS1, PUF60, TUBB2A, STK25, NPM1, ACTR5, RPS8, EP400, XRCC6, PPP2CB, TARDBP, NOLC1, HSPA9, DIAPH3, UBTF, CHAMP1, RBM15B, CEP170, RAD51C, DDX3Y, ACTBL2,
STK24, NUP153, GINS3, PPP2R1A, C3, NAT10, ACTG2, FGFR1OP2, ACAT1, DKC1, CCDC170, HDAC2, CHTF18, DNM2, RPLP1, NPHP3, ZFC3H1, ATXN7, RANBP2, PCBP4, GATM, PCBP3, CLASP2, RPRD2, VIM,
CLASP1, PNN, GINS2, HSPA1L, BHLHE40, TAF10, RRN3, SF3B3, U2AF1, S100A9, TPX2, FRMPD3, POLR1A, TOP2B, HNRNPF, TUBA1C, CDC5L, CNOT1, EEF1D, TTC28, SKIC2, MKI67, ACTA2, TUBB6, DDX21,
APOE, H2AZ2, NELFA, RPRD1A, NDRG1, RPRD1B, TCOF1, PWP2, H2AC25, MYH6, PATL1, KIF22, RPS14, TUBB4B, PDS5A, FGG, RBBP7, ACTL6A, PGBD1, SMARCC2, ANXA8L1, ANXA2, PGBD2, PHF8, GTF3C5,
MYL1, CCDC6, HELLS, ZMYM4, SF3B2, PPP2R1B, MTA2, TUBB7P, H2BC21, RPL21, FRY, GATAD2B, HERC6, WRNIP1, JUP, POLDIP3, DSG1, CLU, LOC100133683, TRIM28
